# regulation of opsin-mediated signaling pathway

Organism: Canis lupus familiaris
Source: Gene Ontology annotations
Aspect: biological process
Evidence codes: IEA electronic annotation

Any process that modulates the frequency, rate or extent of opsin-mediated signaling.

Genes annotated directly (3):
- GUCY2D (guanylate cyclase 2D, retinal): involved in, IEA
- GRK1 (G protein-coupled receptor kinase 1): involved in, IEA
- SLC24A1 (solute carrier family 24 member 1): involved in, IEA

Further genes annotated to more specific terms (2):
- ARR3 (arrestin 3)
- GRK7 (G protein-coupled receptor kinase 7)

Identifier: GO:0022400
Synonyms: regulation of rhodopsin mediated signaling pathway; regulation of rhodopsin mediated signalling
Parent terms: is a regulation of G protein-coupled receptor signaling pathway; is a regulation of response to external stimulus
Regulates: regulates G protein-coupled opsin signaling pathway
Child terms with annotated genes: negative regulation of opsin-mediated signaling pathway (3)
